TFEB (transcription factor EB)
Homo sapiens, ChEA3, ARCHS4 co-expression library

Content: the 300 genes whose expression follows the factor's most closely across public RNA-seq samples

Co-expressed genes (300):
WAS, SPI1, NCF1C, MOB3A, NFAM1, GMIP, FMNL1, VASP, DOK3, MYO1F, LSP1, GPSM3, NCF1, ABTB1, HCK, ARRB2, ZDHHC18, CORO1A, FGR, CCDC88B, EFHD2, PTPN6, CYTH4, CSK, ARAP1,
NADK, CXCR1, LRRC25, ALOX5, SMAP2, ADAM8, CEACAM3, HLA-B, ICAM3, LILRB3, FPR1, ARHGAP30, NCF1B, SIPA1, CD37, GRK2, LAPTM5, NCF2, ARHGAP45, TCIRG1, HLA-A, CFP, RASGRP4, TNFRSF10C, CXCR2,
RIN3, NCF4, R3HDM4, SECTM1, ADGRE5, ITGB2, C5AR1, AKNA, ATG16L2, LYN, HCLS1, STAT6, HLA-C, SHKBP1, GLT1D1, OSCAR, MMP25, NBEAL2, LILRA2, TNFRSF1B, PTK2B, GNAI2, PPP1R18, SLC12A9, DPEP2,
PIK3CD, YPEL3, LGALS9, ARHGAP27, PTAFR, FAM157A, ADGRG3, CYBA, LILRA6, FRAT1, SIGLEC5, MKNK2, ADGRE3, PSD4, SH3BP1, PILRA, ARHGAP4, FFAR2, EHBP1L1, P2RY13, PRKCD, PLEKHO2, TYK2, PLCB2, ARHGEF1,
FGD3, FPR2, CSF3R, TNFRSF14, XPO6, SIRPB2, ZBTB7B, STK10, MNDA, LILRB2, LCP1, HLA-E, TYROBP, RPS6KA1, RARA, FCGR3B, THEMIS2, RGS14, LIMD2, RAC2, ABCA7, FRAT2, IFITM2, RHOG, PARVG,
SIRPB1, IL4R, MYO9B, CD79A, PHOSPHO1, EVI2B, RASSF2, DENND3, CYTH1, VNN2, SBNO2, DYSF, GRK6, MYO1G, MSRB1, TGFB1, ITGAX, LILRA5, BLK, STK40, SASH3, TLR8, HRH2, S1PR4, FAM78A,
PPP1R9B, SIGLEC14, UNC93B1, TYMP, AP5B1, IRF5, RGS19, HK3, HCG27, ZYX, LITAF, FCGR3A, SAP25, MAP3K3, IL17RA, IL6R, WIPF1, PREX1, PROK2, LRP10, HVCN1, CTSS, LFNG, WDTC1, KLF2,
SH3BP2, JAML, RAPGEF1, OGFR, PARP10, LILRA1, RXRA, LRCH4, ELF4, APBB1IP, MED25, RASGRP2, CD22, ZNF467, PRKD2, TLR6, MBOAT7, SYK, FCN1, INPP5D, TMC6, FLOT2, CD53, SLC43A2, ARHGAP25,
KLF13, MXD1, CD300LB, UBALD2, CCDC69, MX2, TBC1D10C, UNC13D, CCR3, APOBEC3A, SIGLEC9, NLRC4, MAP3K11, WDFY4, TXNIP, OXER1, SUN2, SSH2, STXBP2, FAM53B, RASAL3, COTL1, RAB43, FCER2, SLC15A3,
LILRB1, SELL, ANXA11, PSTPIP1, S100A9, DOCK2, CCR1, PLBD1, CTDSP1, MEFV, CLEC7A, CHST15, RBM38, NFKB2, LST1, RNF166, TAP1, CD19, SEMA4A, FBRS, FCGRT, AQP9, PLEKHO1, MAN2B1, DENND1C,
CORO7, TNIP1, ACAP1, TNFRSF1A, NOD2, PIK3R6, RELT, ELL, NRROS, CIITA, CPPED1, IMPDH1, B3GNT8, ZNF865, VAV1, SIRPA, FGD2, PACS1, DENND4B, ADGRE2, NLRP12, IFI30, FNBP1, TEPSIN, MICAL1,
CRTC2, EHD1, DOCK8, DEF6, GRN, SEMA4D, CEBPB, SLC45A4, BCL3, ABHD17A, TLR9, TRIM25, NAGK, GRB2, DBNL, PPM1M, TSC22D4, IQSEC1, STAT5B, HLA-DRB1, KCNE3, MPEG1, MVP, PIK3R5, TLR1
